Organism: Drosophila melanogaster
Source: FlyBase phenotype annotations (phenotypic class, or the anatomical structure affected)

Genes whose perturbation gives this phenotype (1):
- Antp (Antennapedia): Antp<hs.PHTA> (heat sensitive) PMID:10359793

Further genes annotated to more specific terms (82):
eya, anon-VI-C4, ttk, Dfd, Raf, tll, oc, Dscam1, CCT4, shg, rho, cnc, hkb, alf, zip, ptc, aop, nate, abs, lab, ems, knax, Diap1, rambl, kto,
ci, Hsc70-4, ato, nej, anon-XII-F3, scrib, l(2)talc, hid, pnt, pb, lush, bdg, Fas2, Dronc, roam, skd, fu, croc, jok, smo, oop, gl, pum, hb, anon-VII-C7,
anon-II-E9, beat-Ia, Dr, wg, Dll, Scr, ss, fkh, so, mirr, Egfr, Debcl, dpp, anon-VII-I8, dock, cact, l(2)gd1, ea, vvl, btd, exd, AIF, gt, sine, anon-VIII-E7,
hh, dco, su(f), tor, rst, aos, spi

Phenotype: larval head segment
Any head segment of the larva.
Identifier: FBbt:00001732
Parent terms: is a head segment; is a larval segment; part of larval head
Child terms with annotated genes: larval procephalic segment (69); larval gnathal segment (19)
